Organism: Homo sapiens
Source: ChEA3 tissue library, all tissues
Content: genes co-expressed with the factor in samples of this tissue

Co-expressed genes (300):
LAMTOR5P1 RP11-1109M24.7 HNRNPA3P4 ST13P13 RP3-369A17.6 DLEC1 ADGRE1 ADGRE3 PRICKLE3 GLI1 FBRS RAVER1 ULK1 KRT31 LRCH4 HNRNPUL2-BSCL2 DAXX TGFB1 FJX1 RARA ZNF865 NBPF2P SIPA1 PFKFB4 FMNL1
GPSM3 GMIP NFAM1 DOK3 AKNA BICC1 KLF2 SMAP2 ADGRE5 ARHGEF1 ARAP1 CRTC2 STK40 STXBP2 MED25 WAS REXO1 RAB27A KDM6B ARHGAP45 RNF10 PACS1 CORO1A CNOT3 GRK6
R3HDM4 SF1 SBNO2 SRCAP CSK ATXN2L NBEAL2 SHKBP1 GRK2 PRKCD UBALD2 ATG2A ELF4 DENND1C CIC ERICH3 PTPN18 ABTB1 TREML2 LRP10 AC018755.18 RNF44 TYK2 LAPTM5 ARRB2
WDTC1 PTENP1 ZDHHC18 WIPF1 RBM38 UBA7 SIGLEC5 DCAF15 EFHD2 MIDN VSIR RASSF5 SUN2 PPP6R1 CYTH1 SETD1B RHOG TMC6 PRMT2IP TRAPPC14 ANAPC2 ZYX IL16 PPP1R18 YPEL3
IFIT1 TICAM1 TACC3 PXN PBX2 RIN3 LSP1 ABCA7 RNF166 UNC13D DNM2 DENND4B XPO6 POM121 ALOX5 HLA-E LILRB3 RAB35 SELPLG EHBP1L1 MBD6 GNAI2 LIMD2 OTUD5 TBC1D10C
NLRC5 ADAM8 SPI1 CSNK1G2 NADK ELL PTPN6 STAT6 NCF1 NCF1B STX11 PRR12 MED15 WBP2 ATP2A3 HLA-B SLCO3A1 CTDSP1 PCIF1 TOP3A MOB3A KLF13 RASGRP2 ARHGAP30 HLA-A
CAMTA2 RASA3 VASP KMT2B SH3BP1 HNRNPUL1 TTC7A SRRM2 NDOR1 COTL1 ZNF592 POM121C MYO1F ARHGAP4 SLC44A2 TRABD GLIPR2 EP300 PHOSPHO1 MEF2D MAP2K3 ARHGAP9 LYN ARHGAP27 TLCD4
TFE3 MLLT6 CREBBP MARK2 CCND3 CLASRP RAC2 FGD3 GNB2 BCL3 CCDC97 BCL9L APBB1IP RP11-231P20.2 MYD88 TCIRG1 IKZF1 PIK3R5 PRR14 CHERP MYO1G TAGLN2 PCBP1 SF3A1 APOBR
STAT5B RP11-206L10.2 SLC12A9 TIFA SLC9A8 LENG8 AP5B1 UBAP1 FLII ICAM3 TMEM259 HLA-C DHX34 FKBP8 IGLV7-46 POLR2A EEIG1 TMEM71 XAB2 EML3 TMEM102 TNFRSF1B RAB5C MAP3K3 SLC9A1
DBNL ARHGAP25 FURIN PLCB2 PIK3CD NOP53 TSC2 NCF1C USF2 TREML3P FLOT2 FTH1P10 HDAC10 EVI2B MYO9B FAM157A ZFYVE27 OGFR CFP ZMIZ2 RASAL3 SEPTIN9 UBN1 HCLS1 LRRC25
CCDC88B KLF16 HCK MAPKAPK2 FCMR ARID5A TMC8 SF3A2 PRR7 FOXO4 MAP3K11 EHD1 ARAF GAK RELB PILRA FPR1 CORO7 UPF1 CYBC1 SPATA2L MGRN1 FBRSL1 CCDC88C PRRC2A
RGS14 RAB1B MAP3K14 TLR9 DPEP2 WDR81 TNFRSF14 RAB11B SIGLEC10 THEMIS2 MGAT1 PRKD2 CD3E CXCR1 PPM1M CNN2 FAM53B SCAF1 MMP25 MAP2K7 PPP1R9B MAU2 CSF2RB NCOR2 GSK3A

Transcription factor: SP2 (Sp2 transcription factor)
